Organism: Homo sapiens
Source: GenCC gene-disease validity submissions

Genes (1):
- LCT (lactase): moderate (autosomal recessive, Ambry Genetics); strong (autosomal recessive, Labcorp Genetics (formerly Invitae)) PMID:6847226 PMID:9758622; supportive (autosomal recessive, Orphanet) PMID:16400612; strong (autosomal recessive, PanelApp Australia)

Disease: congenital lactase deficiency
Identifier: MONDO:0009115
